3alpha,7alpha,12alpha-trihydroxy-5beta-cholestanoyl-CoA 24-hydroxylase activity (GO:0033791)
Homo sapiens, miEAA, GO Annotations indirect mature

microRNAs (1):
- hsa-miR-26b-5p
